ZNF433 (zinc finger protein 433)
Homo sapiens, ChEA3 tissue library, urinary

Content: genes co-expressed with the factor in samples of this tissue

Co-expressed genes (300):
ZNF439, ZNF808, ZNF44, ZNF83, ZNF69, ZNF846, ZNF441, ZNF611, ZNF440, IPO5P1, ZNF700, ZNF321P, ZNF141, ZNF564, ZNF320, ZNF671, MAPK10, ZNF528, ACTR3C, CCSER1, NAALADL2, CTD-2331H12.5, PATJ, ZNF91, RP11-255H23.2,
ZNF525, ZNF561, ZNF662, CFAP44, ZNF415, ZNF160, ZNF442, NPIPB5, ZNF559, PCGF3, CMYA5, ZNF493, ZNF558, ZNF211, TBX3, ZNF799, BAZ2B, ICA1, MECOM, ZNF43, DIP2C-AS1, ZNF154, ZNF816, ZNF28, ARMCX4,
SH3YL1, MLYCD, ZNF600, SETMAR, RP11-1023L17.1, ZNF701, ZNF252P, AAK1, RALGPS1, SIDT1, ZNF552, IQANK1, KIF28P, MSI2, FRY, USP3, ZNF610, ZNF814, ACP6, RP11-568K15.1, TTC6, ZNF626, ATOSA, ACOT11, AP000769.1,
ZNF577, NAIP, ZNF563, ZNF880, ZNF813, SDR42E1, EML6, TMEM63A, ZNF559-ZNF177, GRHL2, OR7A19P, SMG1P1, B4GALNT2, RP11-507K12.1, CTD-2554C21.2, ZNF562, CLUHP3, ZNF280D, RRN3P3, LONP2, ARFGEF3, ZNF836, ZNF544, ZNF785, BLCAP,
DMAC2L, NFAT5, ZNF702P, NOTCH2NLA, ZNF717, ABO, SLC68A2P, SPG11, ZNF33B, TBCK, GCNT4, FAM111A, WDFY3, ZNF682, ZNF33A, ZKSCAN1, AHSA2P, ZNF266, MINDY2, CTD-2331H12.8, ZNF443, GSDMB, ZNF586, RSKR, PFN1P2,
AC006461.2, SPATA17, MLH3, ADGB, TULP4, NPAP1, RP11-496H1.1, GTF2I, NPIPB4, ZNF551, ZNF737, SACK1F, RP11-8L18.3, ARSD, CRIPTOP5, PSMD10P1, TIGD1, GSTO2, FNTA, JMJD7-PLA2G4B, GTF2IRD2B, ANKMY1, USF3, RP11-22B10.3, RP11-124L9.2,
AC012501.3, TRIM17, ZNF587B, BNIP3P26, ARFGEF1, LGALS8, INO80D, ARID1B, CACNA1D, ZNF571, ENOSF1, STK32A, BLTP1, SPDYE8, ELK4, FHAD1, RNF213, TANC2, SZT2, APOL4, BNIP3P8, ZNF140, RP11-453N18.1, ZNF436, RABGAP1L,
WASH5P, AC006116.20, CYP4Z2P, ENTPD3, AP000347.2, NBPF12, CDC42EP3P1, LIMD1, ZNF417, CD46, ZNF468, REL, MCF2L, ZNF93, ZNF253, RASA4, ZBED5, DENND2D, MPPED2, ZFP14, LNX1, USP34, NPAS2, SMG1, ZNF776,
RSRP1, MROH1, ZC3H6, DHRS2, STON2, FER1L4, NDUFS5P1, RP11-420A21.1, IKZF2, RP11-184J23.2, TET2, POLR2J2, VPS13B, SAMD12, ERBB3, ZNF605, DIS3L2, GUCY2C, VPS13D, GAPDHP42, SPDYE3, HSD17B2, TRAK1, ZNF254, SCGB2B3P,
POLR1HASP, TSHZ2, CROCCP3, BNIP3P39, CACNB2, USP31, MARK3P1, MAML3, RCOR3, SERINC5, CLHC1, RPL37P1, DNAAF9, TMEM260, NBPF1, L3MBTL1, ZNF708, CICP14, PGAP1, RP11-124L9.1, ZNF606, POU5F2, CYP3A5, RP11-33B1.1, PCMTD1,
RALGAPA2, RP5-1049G16.4, OSBPL2, BRAF, LPP, RP1-315G1.1, BNIP3P10, PBX1, CDH1, SPPL2A, SEMA5A, SPDYE5, CC2D2A, PCMTD2, RP5-1021I20.4, CTNND1, RNF113B, RP11-252A24.2, FBXO25, AC091492.2, RP11-848G14.5, MYO3B, ACOXL, PTPN3, UVSSA,
EMP2, RP11-629O1.3, RP11-22C11.1, AC009060.1, RP11-132J14.3, HECTD2, ASPA, OMG, FRK, NUTM2D, TRIM56, SGPL1, NSD3, ZNF826P, RP1-95L4.2, KLHL24, SCAF11, ZNF780B, TRIM66, CNTN3, DDX18P5, SLX4IP, PSD4, DGLUCY, GOLGA2P5
